Organism: Homo sapiens
Source: Harmonizome dataset HMDB Metabolites of Enzymes
Set type: metabolite
Association: protein-metabolite associations by manual literature curation
Measurement: association by literature curation

Genes (34):
- MOGAT2 (monoacylglycerol O-acyltransferase 2)
- CETP (cholesteryl ester transfer protein)
- CEL (carboxyl ester lipase)
- LIPE (lipase E, hormone sensitive type)
- MTTP (microsomal triglyceride transfer protein)
- SLC27A1 (solute carrier family 27 member 1)
- CPT1A (carnitine palmitoyltransferase 1A)
- CPT2 (carnitine palmitoyltransferase 2)
- APOB (apolipoprotein B)
- MOGAT1 (monoacylglycerol O-acyltransferase 1)
- P4HB (prolyl 4-hydroxylase subunit beta)
- DGAT1 (diacylglycerol O-acyltransferase 1)
- DGAT2 (diacylglycerol O-acyltransferase 2)
- MOGAT3 (monoacylglycerol O-acyltransferase 3)
- APOC3 (apolipoprotein C3)
- PLB1 (phospholipase B1)
- PNPLA4 (patatin like domain 4, phospholipase and triacylglycerol lipase)
- PNPLA3 (patatin like domain 3, 1-acylglycerol-3-phosphate O-acyltransferase)
- MGLL (monoglyceride lipase)
- CPT1B (carnitine palmitoyltransferase 1B)
- LIPF (lipase F, gastric type)
- PNLIPRP1 (pancreatic lipase related protein 1)
- CES1 (carboxylesterase 1)
- LPL (lipoprotein lipase)
- PNLIPRP2 (pancreatic lipase related protein 2 (gene/pseudogene))
- APOE (apolipoprotein E)
- APOA4 (apolipoprotein A4)
- CD36 (CD36 molecule (CD36 blood group))
- LIPC (lipase C, hepatic type)
- PNLIP (pancreatic lipase)
- LIPG (lipase G, endothelial type)
- APOA1 (apolipoprotein A1)
- LIPA (lipase A, lysosomal acid type)
- APOA5 (apolipoprotein A5)

Set: TG(18:3(6Z,9Z,12Z)/24:1(15Z)/20:2n6)
Link: http://www.hmdb.ca/metabolites/HMDB53042
